Organism: Sus scrofa
Source: miEAA, miRBase Family precursor

microRNAs (1):
- ssc-mir-532

microRNA set: mir-188
